Organism: Schizosaccharomyces pombe
Source: Gene Ontology annotations
Aspect: biological process
Evidence codes: EXP inferred from experiment; IC inferred by curator; IMP mutant phenotype; ISO sequence orthology

Genes annotated directly (7):
- SPOM_SPACUNK4.13C (NTPase Ylf2): involved in, ISO PMID:39934121
- cpc2 (40S ribosomal protein RACK1): involved in, IMP PMID:12972434
- efm2 (methyltransferase Rrg1): involved in, ISO
- ppa1 (serine/threonine protein phosphatase PP2A catalytic subunit Ppa1): involved in, ISO
- ulp2 (SUMO deconjugating cysteine peptidase Ulp2): involved in, EXP PMID:24818994
- SPOM_SPAC27E2.03C (Obg-like ATPase): involved in, ISO PMID:39934121
- efm4 (methyltransferase Efm4): involved in, ISO

Genes annotated directly: involved in, IC (7):
- dph5 (diphthine synthase Dph5)
- dph6 (endoribonuclease)
- dph2 (diphthamide biosynthesis protein)
- dph1 (diphthamide biosynthesis protein Dph1)
- dph4 (diphthamide biosynthesis protein Dph4)
- dys1 (eIF-5A-deoxyhypusine synthase)
- mmd1 (deoxyhypusine hydroxylase)

Further genes annotated to more specific terms (19):
- byr3 (translational activator, zf-CCHC type zinc finger protein)
- dbl3 (uncharacterized protein)
- eap1 (eIF4E-associated protein Eap1)
- gcn1
- gcn2 (eIF2 alpha kinase Gcn2)
- hri1 (eIF2 alpha kinase Hri1)
- hri2 (eIF2 alpha kinase Hri2)
- itt1 (ubiquitin-protein ligase E3)
- mei2 (RNA-binding protein Mei2)
- nst1 (protein nst1)
- oga1 (protein stm1)
- psk1 (serine/threonine protein kinase S6K family Psk1)
- set13 (ribosome L32 lysine methyltransferase Set13)
- ssp2 (AMP-activated serine/threonine-protein kinase catalytic subunit Ssp2)
- sty1 (mitogen-activated protein kinase Sty1)
- sum2
- sum3
- tor2 (TORC1 serine/threonine protein kinase Tor2)
- yih1 (protein Yih1)

GO term: regulation of cytoplasmic translation
Any process that modulates the frequency, rate or extent of cytoplasmic translation.
Identifier: GO:2000765
Parent terms: is a regulation of translation
Regulates: regulates cytoplasmic translation
Child terms with annotated genes: regulation of cytoplasmic translational initiation (11); regulation of cytoplasmic translation in response to stress (9); regulation of cytoplasmic translational termination (1); negative regulation of cytoplasmic translation (5); positive regulation of cytoplasmic translation (3)
